# Familial cold autoinflammatory syndrome

Organism: Homo sapiens
Source: Enrichr library Rare Diseases AutoRIF Gene Lists
Set type: genes associated with a disease
Resource: https://amp.pharm.mssm.edu/geneshot/

Genes (136):
ABCC11, ACR, ADA, AIM2, ATG16L1, BAD, BTK, C3, C5, C5AR1, C5AR2, CA2, CAPS, CAPS2, CARD14, CARD8, CASP1, CASR, CCL20, CCR6, CD14, CD163, CD2, CD28, CD34,
CD4, CD46, CD83, CHD7, CHIA, CREB1, CRK, CRP, CXCL10, CXCR4, DEFA1, DEFA3, DEFB4A, EGFR, ENPP1, FAS, FCGR3B, GAN, GOLGB1, GPI, HCAR2, HMGB1, HP, IAPP, IFIT1,
IFIT3, IL10, IL17A, IL17C, IL18, IL1B, IL1R1, IL1R2, IL1RN, IL23A, IL36RN, IL6, INA, ITCH, KCNK10, KCNK2, KCNK4, KIN, KIT, KLRB1, LARS1, LDLR, MAPK8, MARK2, MAVS,
MCC, MEFV, MFN1, MPL, MSC, MTOR, MVK, MYD88, NAV1, NEK7, NLRC4, NLRP1, NLRP12, NLRP3, NOD2, PARP1, PLA2G4A, PLCG2, POLL, PON1, POP1, PSMB8, PSTPIP1, PTCH1, PTGS2,
PTPN6, PYCARD, REN, RIOX2, RPL5, S100A12, S100A7, SAG, SCD, SCN10A, SHARPIN, SIRT2, SOX10, SOX9, SPR, SSB, STAR, TANK, TBK1, TET2, TFAM, TLE5, TLR4, TNF, TNFRSF1A,
TNN, TNR, TRAF6, TRPA1, TRPM8, TRPV1, TUFM, UCP2, VKORC1, WNT1, XIAP
